Organism: Homo sapiens
Source: ChEA3 tissue library, pancreas
Content: genes co-expressed with the factor in samples of this tissue

Co-expressed genes (300):
GATM, GIPC2, SEL1L3, AOX1, TC2N, GSTA1, PDGFD, GSTA7P, CFTR, ANXA4, SLC4A4, GSTA2, VTCN1, SLC3A1, UGT2A3, UGDH, MTUS1, NR1H4, REG1B, PTPRK, AKR1C3, AKR1C2, ATP8B1, AKR1C1, SERPINA5,
RALGAPA2, ALB, CASP7, ATP1A1, DUSP16, REG1A, PTGR1, SERPINA3, GALNT3, ALDH3A2, GPRC5B, CPA2, SERPINA4, AKAP7, RP11-1036E20.7, PTF1A, MYO5B, APCS, LGR4, CA12, DCDC2, SLC16A7, CRP, SPINK1, ATP13A4,
FGL1, CADPS2, PAFAH2, PGCKA1, MUC15, NIPAL2, CHP1, CLINT1, SDC4, ALDOB, TRPV6, LNX2, ZNF704, POF1B, BACE2, HSD17B4, RP5-862P8.2, ERLIN2, IFNAR1, CPB1, PAIP2B, CYP7B1, RP11-680E19.2, BICC1, ACO1,
PCCA, SPP1, PWWP3B, PAQR5, XPNPEP1, GNG12, FNDC4, GOLPH3L, NCMAP, REG3A, SLC43A1, ACOX1, G6PC1, OCLN, AC000111.4, ARSH, ITIH4, SEL1L, TLR3, XBP1, PTGFRN, HGD, STEAP4, CLDN12, PRSS2,
TDH, MMAA, KCNJ16, PEX11A, DEFB1, ERP27, CUZD1, MYZAP, GAREM1, MAN2A1, EIF4EBP2, WLS, UGT2B15, SERPINI2, GSR, AHCYL1, CD2AP, EDEM3, MFSD6L, TRBV24-1, FLT3, NCOA7, EXD2, NTN4, LNX1,
TNFSF10, TEX2, EPB41L4B, LURAP1L, HTR3A, RBM47, RHOXF1P1, SERPINA6, USO1, ATRN, CFB, NDUFA5P6, ALDH1A2, CLMN, SLC39A14, JOSD1, CEMIP2, PRSS1, COBLL1, NRG4, HIF1A, TGFBR1, CLDN10, OR52N2, PGM1,
TOM1L1, GCLC, GMCL1, CD59, SLC11A2, LRG1, BEND7, PRSS3, TACC1, SLC44A3, SMIM14, INSIG2, PLA2G1B, CDH1, FBXO3, FBXO34, CTDSP2, INSR, RP11-544M22.13, BNIP5, PSEN1, OLFM4, PNLIPRP1, SH3BP4, TNFSF11,
AQP1, ARFGAP3, GOLPH3, FGF10, SLC31A1, CD44, RAB11FIP1, AKR1B10, SLC41A2, RAB5B, AC005336.4, TMEM184C, SDHDP1, SLC44A1, SORBS2, PTP4A1, PNLIP, FAM107B, SDR42E1, PLPP6, SETD7, ACADL, AL022345.7, KLK1, TRAM1,
TCIM, GLIS3, AADAC, KLHL9, SLC34A2, MYO1B, TMEM87B, DYNC1I2, CCPG1, SERPING1, CCDC6, SUSD6, MTMR12, GRB10, NFIL3, EPHX1, CCL28, GULP1, SPATA13, ENTPD7, HOMER2, CTNND1, EGLN1, BDKRB2, PDCD4,
UNC13B, LHFPL2, TRIM69, ERN1, RAPGEF5, PRRC1, SORT1, PDE1C, TBC1D22B, ABCD3, TMEM181, IL32, DRAM1, PTPRM, WASHC4, FYCO1, CYP1A1, EIF2AK3, RIC8B, DLG3, GCKR, PRSS3P2, DDO, PARD3, WDR48,
HEATR5B, AZGP1, CLDN1, CEACAM7, CH507-236L23.2, CH507-338C24.2, TCAIM, HADHA, CTNNB1, EDEM1, CPM, TSPAN8, COPA, GPBP1L1, CNDP2, PNLIPRP2, ZNF33B, BAAT, NBR1, ADH1C, GOLM1, RP11-95M15.2, PTGFR, EXT2, PIGN,
OSBP, MGST1, ATP7A, PDCD6IP, ANPEP, ZNF189, SLC28A3, ABHD5, PLSCR1, C4BPA, TMTC2, EXOC6, SGPL1, NRP1, TRIM63, FAM3B, CLDN2, TMEM217, IL6ST, SH3YL1, CYP39A1, TRPA1, VNN2, CELA2A, C3

Transcription factor: NR5A2 (nuclear receptor subfamily 5 group A member 2)
